DOCK3 (Homo sapiens): relations recorded in curated interaction databases

DOCK3 interacts with ABCD3 (IntAct/BioGRID) [PMID 32203420]; ABL1 (IntAct) [PMID 17474147]; AIDA (BioGRID) [PMID 33961781]; AKAP1 (IntAct/BioGRID) [PMID 32203420]; ARHGAP5 (IntAct/BioGRID) [PMID 32203420]; ATP5MF (IntAct/BioGRID) [PMID 32203420]; CALM1 (BioGRID) [PMID 15840729]; CALM2 (BioGRID) [PMID 15840729]; CALM3 (BioGRID) [PMID 15840729]; CAND1 (BioGRID) [PMID 32203420]; CCDC47 (IntAct/BioGRID) [PMID 32203420]; CIRBP (BioGRID) [PMID 32203420]; CRK (IntAct/HPRD) [PMID 10854253, 17474147]; DDX21 (IntAct/BioGRID) [PMID 30021884]; DHCR7 (IntAct/BioGRID) [PMID 32203420]; DOCK4 (BioGRID) [PMID 33961781]; ELMO1 (IntAct/BioGRID) [PMID 21930703, 26186194, 28514442, 32203420, 33961781]; ELMO2 (IntAct/BioGRID) [PMID 32203420, 33961781]; ELMO3 (IntAct/BioGRID) [PMID 28514442, 33961781]; FYN (IntAct) [PMID 17474147]; GAR1 (BioGRID) [PMID 32203420]; GCN1 (IntAct/BioGRID) [PMID 32203420]; GRB2 (IntAct) [PMID 17474147]; H3-4 (IntAct/BioGRID) [PMID 30021884]; HACD3 (IntAct/BioGRID) [PMID 32203420].
DOCK3 interacts with HLA-C (IntAct/BioGRID) [PMID 32203420]; HOXA1 (IntAct/BioGRID) [PMID 32296183]; HS3ST4 (BioGRID) [PMID 33961781]; HS6ST3 (BioGRID) [PMID 33961781]; KHDRBS1 (BioGRID) [PMID 22745667]; MAGED2 (BioGRID) [PMID 32203420]; MAT2A (BioGRID) [PMID 32203420]; MRPL47 (IntAct/BioGRID) [PMID 32203420]; NCK1 (IntAct) [PMID 17474147]; NEDD9 (IntAct) [PMID 18984162]; NR3C1 (BioGRID) [PMID 27803151]; PDIA4 (IntAct/BioGRID) [PMID 30021884, 32203420]; PIK3R1 (IntAct) [PMID 17474147]; PLEKHF2 (IntAct/BioGRID) [PMID 32296183]; PSEN1 (HPRD) [PMID 10854253]; PSEN2 (HPRD) [PMID 10854253]; PSMD3 (IntAct/BioGRID) [PMID 32203420]; PYCR2 (BioGRID) [PMID 32203420]; RAC1 (BioGRID) [PMID 32203420]; RBFOX2 (BioGRID) [PMID 32203420]; REPIN1 (IntAct/BioGRID) [PMID 32203420]; RSPH1 (IntAct) [PMID 35914814]; SEC13 (IntAct/BioGRID) [PMID 32203420]; SEC16A (IntAct/BioGRID) [PMID 32203420]; SIRT5 (BioGRID) [PMID 32203420].
DOCK3 interacts with SRC (IntAct) [PMID 17474147]; SRPK2 (BioGRID) [PMID 26167880]; SURF4 (IntAct/BioGRID) [PMID 32203420]; TBC1D24 (BioGRID) [PMID 33961781]; TIMM50 (IntAct/BioGRID) [PMID 32203420]; TOP3B (BioGRID) [PMID 35748872]; TRAF4 (IntAct/BioGRID) [PMID 32203420]; TREX2 (BioGRID) [PMID 33961781]; UBAP2L (IntAct/BioGRID) [PMID 32203420]; XPO1 (BioGRID) [PMID 32203420]; YME1L1 (BioGRID) [PMID 32203420]; ZNF24 (IntAct/BioGRID) [PMID 32203420]; ZNF768 (IntAct/BioGRID) [PMID 32203420]; ZYX (IntAct/BioGRID) [PMID 32203420].